Organism: Sus scrofa
Source: Gene Ontology annotations
Aspect: biological process
Evidence codes: IEA electronic annotation

Genes annotated directly (2):
- APP (amyloid beta precursor protein): involved in, IEA
- NRROS (negative regulator of reactive oxygen species): involved in, IEA

GO term: microglia development
The process aimed at the progression of a microglial cell over time, from initial commitment of the cell to a specific fate, to the fully functional differentiated cell.
Identifier: GO:0014005
Synonyms: microglial cell development
Parent terms: is a glial cell development; is a myeloid cell development; part of microglia differentiation
